# MRPL46

Organism: Homo sapiens
Source: Harmonizome dataset Pathway Commons Protein-Protein Interactions
Set type: interacting protein
Association: protein-protein associations from low-throughput or high-throughput protein-protein interaction data
Measurement: association by data aggregation

mitochondrial ribosomal protein L46. Mammalian mitochondrial ribosomal proteins are encoded by nuclear genes and help in protein synthesis within the mitochondrion. Mitochondrial ribosomes (mitoribosomes) consist of a small 28S subunit and a large 39S subunit. They have an estimated 75% protein to rRNA composition compared to prokaryotic ribosomes, where this ratio is reversed. Another difference between mammalian mitoribosomes and prokaryotic ribosomes is that the latter contain a 5S rRNA. Among different species, the proteins comprising the mitoribosome differ greatly in sequence, and sometimes in biochemical properties, which prevents easy recognition by sequence homology. This gene encodes a 39S subunit protein. [provided by RefSeq, Jul 2008] (NCBI Entrez Gene Database, 26589)

Genes (243):
MRPL41, FASTKD1, AIFM1, MRPL58, SUCLA2, MRPL16, LRPPRC, GRSF1, METTL17, TFAM, MRPL27, TWNK, EIF3F, IMMT, NDUFS1, MRPL12, ATAD3B, MTG1, ABCB7, MRPL4, MRPL10, HDHD5, VARS2, NDUFS8, MRPL49,
HSPA8, NGRN, ATP5PD, TARS2, NME4, HNRNPDL, LONP1, SHMT2, MRPL24, DDX28, MRPL9, ACADVL, SLC25A18, MRPL38, ALDH1L2, SLC25A5, PUSL1, MRPL28, SLC25A13, SLIRP, MMAB, SSBP1, MRPL37, PGAM5, YARS2,
RCC1L, HNF4A, MRPS6, VDAC1, MRPL20, DBT, PNPT1, SLC25A6, MRPL3, PRDX5, MRPL39, SLC25A3, SLC25A1, SLC25A10, PMPCB, MRPS35, TMEM223, PHB2, CPT2, TUFM, MALSU1, MRPL18, GLDC, TFB1M, MTRES1,
NEDD1, AP2M1, PTCD1, ATP5F1C, MRPS10, TMLHE, MRPL21, PRORP, DNAJA3, ME2, ATP5MG, MRPL13, SUCLG1, NDUFV1, TRAP1, TRMT10C, MCCC2, MRPS34, ERAL1, FUBP1, MRPL11, VDAC3, POLDIP2, ECI1, ALDH2,
PTCD3, ACOT9, LETM1, MRPS7, MRPL44, NDUFS3, MRPS24, ATP6V0A1, MRPS27, MRPS23, HSD17B10, CLPX, TOP1, C1QBP, MRM1, MRPS16, OXA1L, GADD45GIP1, MRPS17, MRPS31, DHX30, UBC, MRPS11, AASS, PRDX4,
DAP3, MRPS30, MRPS18B, COQ8A, ATP5F1A, MOV10, MRPS28, MRPS18A, SLC25A11, IGF2BP2, KARS1, MRPS21, PUS1, FARS2, MRPL1, MRPL40, TSFM, MCAT, AGK, NPM1, NDUFA9, UQCRC1, YME1L1, PHB1, ETFA,
FLAD1, AARS2, MRPL55, ERLIN2, SLC25A12, MRPS5, MRPS14, ISCA1, MRRF, CMC1, SFXN1, MRPL43, RPUSD3, NDUFS2, CHCHD1, HSPA9, MTPAP, SARS2, ECH1, MRPS9, RARS2, PYCR2, SURF1, GTPBP10, MRPL54,
ATP5PB, MRPL51, MRPS15, COX14, ATAD3A, SMIM20, MRPS25, PDK3, SDHA, GRPEL1, MRPS2, MRPL48, HK1, NOA1, MRM3, HADHA, ALDH1B1, MRPL14, POLRMT, TEFM, STOML2, MRPL15, MCU, MTIF2, EIF3A,
UQCRFS1, MMUT, RPUSD4, MRPS22, TRUB2, ATP5F1B, PARS2, ACAD9, NIPSNAP1, OAT, AFG3L2, HSPD1, ALDH18A1, HSPA1B, MRPL22, SUPV3L1, RBFA, RDH13, COX4I1, FASTKD2, PCCB, MRPL19, GLUD1, HARS2, THNSL1,
TIMM21, MRPL32, PMPCA, MRPL47, TFB2M, MRPS26, MRPL17, UQCRC2, NDUFA13, SUCLG2, NSUN4, MARCKSL1, MRPL45, MRPL2, SLC25A4, MRPL50, NDUFAF3, DLD

Link: http://www.ncbi.nlm.nih.gov/gene/26589
